GO term: positive regulation of T-helper 17 cell differentiation
Species: Sus scrofa
Database: Gene Ontology annotations
Description: Any process that activates or increases the frequency, rate or extent of T-helper 17 cell differentiation.
Identifier: GO:2000321
Parent terms: is a positive regulation of immune effector process; is a positive regulation of T-helper cell differentiation; is a positive regulation of T-helper 17 type immune response; is a regulation of T-helper 17 cell differentiation
Regulates: positively regulates T-helper 17 cell differentiation
Child terms with annotated genes: positive regulation of T-helper 17 cell lineage commitment (3)
Aspect: biological process
Evidence codes: IEA electronic annotation

Genes annotated directly (2):
- MALT1 (MALT1 paracaspase): involved in, IEA
- NFKBIZ (NFKB inhibitor zeta): involved in, IEA

Further genes annotated to more specific terms (3):
BRD2, IL23A, EP300
